Relations of Homo sapiens SEC63 in curated interaction databases, through Pathway Commons

SEC63 interacts with ABCC1 (BioGRID) [PMID 26344197]; ABCD3 (BioGRID) [PMID 33957083]; ACADM (BioGRID) [PMID 26344197]; ACBD5 (BioGRID) [PMID 33957083]; ACP3 (BioGRID) [PMID 28675297]; ACSL3 (BioGRID) [PMID 33957083]; ADCY9 (BioGRID) [PMID 33957083]; AKAP1 (BioGRID) [PMID 34079125]; AKAP7 (BioGRID) [PMID 33961781]; ALDH3A2 (BioGRID) [PMID 33957083]; ALK (IntAct/BioGRID) [PMID 35384245]; ANKLE2 (BioGRID) [PMID 33957083]; APEX1 (BIND) [PMID 15674341]; ARF6 (BioGRID) [PMID 34079125]; ARFGAP1 (IntAct/BioGRID) [PMID 28514442, 33961781]; ARGLU1 (BioGRID) [PMID 33957083]; ARHGAP24 (BioGRID) [PMID 36168627]; ATAD3A (BioGRID) [PMID 33957083]; ATF2 (BIND) [PMID 15546613]; ATF6 (BioGRID) [PMID 33957083]; ATF6B (BioGRID) [PMID 33957083]; ATP13A1 (BioGRID) [PMID 33957083]; ATP2A1 (BioGRID) [PMID 34079125]; ATP2A2 (BioGRID) [PMID 33957083]; ATP5PB (BioGRID) [PMID 33957083].
SEC63 interacts with ATP5PD (BioGRID) [PMID 33957083]; ATP5PO (BioGRID) [PMID 33957083]; ATP6AP1 (BioGRID) [PMID 33957083]; ATP6AP2 (BioGRID) [PMID 33957083]; ATP6V1F (BioGRID) [PMID 33957083]; AUP1 (BioGRID) [PMID 33957083]; AXL (IntAct/BioGRID) [PMID 35384245]; B3GAT1 (BioGRID) [PMID 34079125]; BCAP31 (BioGRID) [PMID 33957083, 34079125]; BET1 (IntAct/BioGRID) [PMID 29568061]; BIN3 (IntAct/BioGRID) [PMID 28514442]; BIRC3 (BioGRID) [PMID 30948266]; C17orf49 (BioGRID) [PMID 33961781]; C19orf25 (BioGRID) [PMID 33957083]; C3orf18 (BioGRID) [PMID 33961781]; C3orf52 (BioGRID) [PMID 33961781]; C9orf72 (BioGRID) [PMID 33957083]; CACFD1 (BioGRID) [PMID 33961781]; CACNG3 (BioGRID) [PMID 33961781]; CACNG4 (BioGRID) [PMID 33961781]; CALR3 (BioGRID) [PMID 34079125]; CALU (BioGRID) [PMID 34079125]; CAMLG (BioGRID) [PMID 33957083]; CANX (IntAct/BioGRID) [PMID 29568061]; CAPRIN1 (BioGRID) [PMID 33957083].
SEC63 interacts with CCDC115 (BioGRID) [PMID 33957083]; CCDC47 (BioGRID) [PMID 33957083, 35271311]; CDC34 (BioGRID) [PMID 29564676]; CDC73 (HPRD) [PMID 15632063]; CDK5RAP3 (BioGRID) [PMID 33957083]; CDKAL1 (BioGRID) [PMID 33957083]; CDKN3 (BioGRID) [PMID 27432908]; CFTR (IntAct) [PMID 36012204]; CISD2 (BioGRID) [PMID 33957083]; CKAP4 (BioGRID) [PMID 33957083, 34079125]; CLCC1 (BioGRID) [PMID 33957083]; CLDND1 (BioGRID) [PMID 33961781]; CTIF (BioGRID) [PMID 29395067]; CTNNB1 (BIND/HPRD) [PMID 15735679, 16630820]; CTR9 (HPRD) [PMID 15632063]; CXADR (BioGRID) [PMID 34079125]; CYP2C9 (BioGRID) [PMID 34079125]; DDOST (BioGRID) [PMID 26344197]; DDRGK1 (BioGRID) [PMID 32807901, 33957083]; DDX5 (BIND) [PMID 15660129]; DDX54 (BioGRID) [PMID 33957083]; DERL1 (BioGRID) [PMID 34079125]; DHFR2 (BioGRID) [PMID 34079125]; DNAJB11 (BioGRID) [PMID 33957083]; DNAJC1 (BioGRID) [PMID 33957083].
SEC63 interacts with DNAJC14 (BioGRID) [PMID 33957083]; DNAJC16 (BioGRID) [PMID 33957083]; DNAJC25 (BioGRID) [PMID 33957083]; DNAJC3 (BioGRID) [PMID 33957083]; DNAJC30 (BioGRID) [PMID 33957083]; DUSP23 (BioGRID) [PMID 28675297]; DUSP6 (BioGRID) [PMID 28675297]; DUSP9 (BioGRID) [PMID 28675297]; E2F1 (BIND) [PMID 11799066, 11799067]; E2F4 (BIND) [PMID 11799066, 11799067, 15525513, 15782160]; EIF2AK3 (BioGRID) [PMID 33957083]; EIF4H (BioGRID) [PMID 33957083]; ELOVL5 (BioGRID) [PMID 34079125]; EMC1 (BioGRID) [PMID 27342126, 33957083]; EMC10 (BioGRID) [PMID 33957083]; EMC2 (BioGRID) [PMID 27342126, 33957083]; EMC3 (BioGRID) [PMID 33957083]; EMC4 (BioGRID) [PMID 27342126, 33957083]; EMC7 (BioGRID) [PMID 33957083]; EMC8 (BioGRID) [PMID 33957083]; EMD (BioGRID) [PMID 33957083, 34079125]; EP300 (BIND/BioGRID) [PMID 11314031, 33742100]; ERGIC2 (BioGRID) [PMID 34079125]; ERN1 (BioGRID) [PMID 28504640]; ESR1 (IntAct/BioGRID) [PMID 31527615].
SEC63 interacts with ESR2 (BioGRID) [PMID 29509190]; ESYT1 (BioGRID) [PMID 33957083]; ESYT2 (BioGRID) [PMID 33957083]; EVC2 (IntAct/BioGRID) [PMID 26638075]; FA2H (BioGRID) [PMID 33961781]; FAS (BioGRID) [PMID 34917906]; FGFR1 (IntAct/BioGRID) [PMID 35384245]; FGFR3 (IntAct/BioGRID) [PMID 35384245]; FKBP8 (BioGRID) [PMID 32877691, 33957083]; FLT1 (IntAct/BioGRID) [PMID 35384245]; FLT3 (IntAct/BioGRID) [PMID 35384245]; FLT4 (IntAct/BioGRID) [PMID 35384245]; FNDC3A (BioGRID) [PMID 33957083]; FSCN1 (BioGRID) [PMID 33957083]; FZR1 (BioGRID) [PMID 33306668]; G3BP1 (IntAct) [PMID 34901782]; GAL (BioGRID) [PMID 33961781]; GJD3 (BioGRID) [PMID 34079125]; GPAT3 (BioGRID) [PMID 33957083]; GPBAR1 (BioGRID) [PMID 33961781]; GPM6B (BioGRID) [PMID 33961781]; GPR183 (BioGRID) [PMID 26186194]; GPRC5B (IntAct/BioGRID) [PMID 28514442, 33961781]; GPRC5D (BioGRID) [PMID 26186194, 33961781]; GRAMD1A (BioGRID) [PMID 33957083].
SEC63 interacts with GSTK1 (IntAct/BioGRID) [PMID 17353931]; H4C1 (BIND) [PMID 15688035]; H4C11 (BIND) [PMID 15688035]; H4C12 (BIND) [PMID 15688035]; H4C13 (BIND) [PMID 15688035]; H4C14 (BIND) [PMID 15688035]; H4C15 (BIND) [PMID 15688035]; H4C16 (BIND) [PMID 15688035]; H4C2 (BIND) [PMID 15688035]; H4C3 (BIND) [PMID 15688035]; H4C4 (BIND) [PMID 15688035]; H4C5 (BIND) [PMID 15688035]; H4C6 (BIND) [PMID 15688035]; H4C8 (BIND) [PMID 15688035]; H4C9 (BIND) [PMID 15688035]; HACD3 (BioGRID) [PMID 33957083]; HDAC1 (BIND) [PMID 15674334]; HLA-B (IntAct) [PMID 17353931]; HM13 (BioGRID) [PMID 33957083]; HMOX2 (BioGRID) [PMID 33957083, 33961781]; HSD17B11 (BioGRID) [PMID 34079125]; HSD3B7 (BioGRID) [PMID 34079125]; HSPA5 (BioGRID) [PMID 26085089, 33957083]; HTR2C (IntAct/BioGRID) [PMID 28514442, 33961781]; HULC (BioGRID) [PMID 32572027].
SEC63 interacts with IGF1R (IntAct/BioGRID) [PMID 35384245]; INSR (IntAct/BioGRID) [PMID 35384245]; IRF1 (BioGRID) [PMID 21903422]; ITGB1 (BioGRID) [PMID 33957083]; ITPR3 (BioGRID) [PMID 33957083]; JPH1 (BioGRID) [PMID 33957083]; JUN (BIND) [PMID 15546613]; KCNK1 (BioGRID) [PMID 33961781]; KDM5A (BIND) [PMID 15949438]; KDR (IntAct/BioGRID) [PMID 35384245]; KPNA4 (BioGRID) [PMID 26344197]; KTN1 (BioGRID) [PMID 33957083]; LAMP1 (IntAct/BioGRID) [PMID 29568061]; LBR (BioGRID) [PMID 33957083]; LEMD3 (BioGRID) [PMID 33957083]; LMAN1 (BioGRID) [PMID 33957083, 34079125]; LMBR1L (BioGRID) [PMID 31073040]; LMNA (BioGRID) [PMID 32344865, 34079125]; LMNB1 (BioGRID) [PMID 33957083, 34079125]; LMNB2 (BioGRID) [PMID 33957083]; LNPK (BioGRID) [PMID 33957083, 34079125]; LPAR2 (BioGRID) [PMID 33961781]; LRRC59 (BioGRID) [PMID 33957083, 34079125]; LSG1 (BioGRID) [PMID 33957083]; MACO1 (BioGRID) [PMID 33957083].
SEC63 interacts with MAGEA6 (IntAct) [PMID 17353931]; MAPT (IntAct) [PMID 35063084]; MARCKSL1 (BioGRID) [PMID 33957083]; MBOAT7 (BioGRID) [PMID 33957083]; MCC (IntAct) [PMID 17353931]; MDM2 (IntAct) [PMID 20195357]; MED1 (BIND) [PMID 15989967]; MED21 (BIND) [PMID 15989967]; MEOX2 (BioGRID) [PMID 26871637]; MITF (BIND) [PMID 15716956]; MMGT1 (BioGRID) [PMID 27342126, 33957083]; MOSPD2 (BioGRID) [PMID 33957083]; MTDH (BioGRID) [PMID 33957083]; MXRA7 (BioGRID) [PMID 33957083]; MYC (BIND/BioGRID) [PMID 15856024, 36424410]; NCLN (BioGRID) [PMID 35271311]; NCR1 (BioGRID) [PMID 33961781]; NDC1 (BioGRID) [PMID 33957083]; NFXL1 (BioGRID) [PMID 33957083]; NIPAL1 (BioGRID) [PMID 33961781]; NPHP1 (IntAct/BioGRID) [PMID 26638075]; NR2C2 (BioGRID) [PMID 30463901]; NR3C1 (BioGRID) [PMID 28611094]; NTRK1 (BioGRID) [PMID 25921289]; NXN (IntAct) [PMID 21251912].
SEC63 interacts with OFD1 (IntAct/BioGRID) [PMID 26638075]; OSBPL8 (BioGRID) [PMID 33957083]; OTUD4 (BioGRID) [PMID 29395067]; OTULINL (BioGRID) [PMID 31056421]; P2RY6 (IntAct/BioGRID) [PMID 30833792]; P4HB (BioGRID) [PMID 33957083]; PANX1 (BioGRID) [PMID 34079125]; PAX3 (BIND) [PMID 15688035]; PDE3B (BioGRID) [PMID 33957083]; PDGFRB (IntAct/BioGRID) [PMID 35384245]; PDIA4 (BioGRID) [PMID 34079125]; PDZD8 (BioGRID) [PMID 33957083]; PGRMC1 (BioGRID) [PMID 33957083]; PGRMC2 (BioGRID) [PMID 33957083]; PHLDA3 (IntAct) [PMID 17353931]; PIGH (BioGRID) [PMID 33961781]; PKMYT1 (BioGRID) [PMID 33957083]; PLD3 (BioGRID) [PMID 33957083]; PLD6 (BioGRID) [PMID 35007762]; PLEKHA4 (BioGRID) [PMID 31091453]; PMF1 (BioGRID) [PMID 26186194]; PNMA6A (BioGRID) [PMID 33961781]; POLE4 (BioGRID) [PMID 33961781]; POLR2A (BIND) [PMID 15899964]; POLRMT (BIND) [PMID 16079853].
SEC63 interacts with PREB (BioGRID) [PMID 33957083]; PRKN (BioGRID) [PMID 35256949]; PRR11 (BioGRID) [PMID 33957083]; PTDSS1 (BioGRID) [PMID 33957083]; PTP4A3 (IntAct) [PMID 17353931]; PTPN1 (BioGRID) [PMID 32877691, 33957083]; PTPN2 (BioGRID) [PMID 33957083]; QPCTL (BioGRID) [PMID 33957083]; RAB35 (BioGRID) [PMID 34079125]; RAB3B (BioGRID) [PMID 34079125]; RAB3GAP1 (BioGRID) [PMID 33957083]; RAB3GAP2 (BioGRID) [PMID 33957083]; RAB5A (BioGRID) [PMID 34079125]; RAB7A (BioGRID) [PMID 34432599]; RAB9A (BioGRID) [PMID 34079125]; RABL3 (BioGRID) [PMID 33957083]; RAF1 (BioGRID) [PMID 36244648]; RB1 (BIND) [PMID 15716956, 15949438]; RB1CC1 (BioGRID) [PMID 34226595]; RBL2 (BIND) [PMID 15525513, 15949438]; RBM47 (BioGRID) [PMID 29395067]; RCC1 (BioGRID) [PMID 33957083]; REEP4 (BioGRID) [PMID 33957083]; REEP5 (BioGRID) [PMID 34079125]; RFX3 (BioGRID) [PMID 26186194].
SEC63 interacts with RHBDD1 (BioGRID) [PMID 31177093]; RHOA (BioGRID) [PMID 31871319]; RHOBTB1 (BIND) [PMID 15949438]; RHOD (BioGRID) [PMID 31871319]; RINT1 (BioGRID) [PMID 33957083]; RMDN3 (BioGRID) [PMID 32877691]; RNF4 (BioGRID) [PMID 29180619]; ROR1 (IntAct/BioGRID) [PMID 35384245]; RPGRIP1L (IntAct/BioGRID) [PMID 26638075]; RPL18 (BioGRID) [PMID 33957083]; RPL34 (BioGRID) [PMID 33957083]; RPL4 (BioGRID) [PMID 33957083]; RPN1 (BioGRID) [PMID 33957083, 34079125]; RPN2 (BioGRID) [PMID 34079125]; RPS10 (BioGRID) [PMID 33957083]; RPS5 (BioGRID) [PMID 26344197]; RRBP1 (BioGRID) [PMID 33957083]; RTN4 (BioGRID) [PMID 33957083]; SCD5 (BioGRID) [PMID 33957083]; SCFD1 (BioGRID) [PMID 33957083]; SEC22B (BioGRID) [PMID 33957083]; SEC61A1 (BioGRID) [PMID 26344197, 33957083]; SEC61A2 (BioGRID) [PMID 33957083]; SEC61B (BioGRID/HPRD) [PMID 10799540, 32788342, 33957083, 34079125, 35271311]; SEC62 (BioGRID/HPRD) [PMID 10799540, 34079125].
SEC63 interacts with SENP3 (BioGRID) [PMID 26511642]; SERBP1 (BioGRID) [PMID 28695742]; SKAP1 (BioGRID) [PMID 26186194]; SLC12A2 (BioGRID) [PMID 33957083]; SLC16A1 (BioGRID) [PMID 33957083]; SLC25A46 (BioGRID) [PMID 32877691]; SMARCA4 (BIND) [PMID 15780937]; SMCR8 (BioGRID) [PMID 33957083]; SMPD4 (BioGRID) [PMID 33957083]; SND1 (BioGRID) [PMID 33957083]; SOAT1 (BioGRID) [PMID 33957083]; SP1 (BIND) [PMID 11314031, 15674334]; SP3 (BIND) [PMID 11314031]; SPA17 (BioGRID) [PMID 26186194]; SPCS3 (BioGRID) [PMID 33957083]; SPNS1 (BioGRID) [PMID 33957083]; SRP14 (BioGRID) [PMID 33957083]; SRPRA (BioGRID) [PMID 33957083]; SRPRB (BioGRID) [PMID 33957083]; SSR1 (BioGRID) [PMID 33957083, 34079125]; ST7 (BioGRID) [PMID 29395067, 33957083]; STBD1 (BioGRID) [PMID 33957083]; STEAP3 (BioGRID) [PMID 33961781]; STIM1 (BioGRID) [PMID 33957083, 34079125]; STIM2 (BioGRID) [PMID 33957083].
SEC63 interacts with STK16 (BioGRID) [PMID 33961781]; STT3A (BioGRID) [PMID 33957083]; STT3B (BioGRID) [PMID 33957083]; STX4 (BioGRID) [PMID 34079125]; STX5 (BioGRID) [PMID 33957083]; STX7 (BioGRID) [PMID 34079125]; SUCO (BioGRID) [PMID 33957083]; SUN1 (BioGRID) [PMID 33957083]; SYNE3 (BioGRID) [PMID 34079125]; SYVN1 (BioGRID) [PMID 31056421]; TAF1 (BIND) [PMID 15899964]; TAF4B (BIND) [PMID 15601843]; TAPT1 (BioGRID) [PMID 33957083]; TBK1 (BioGRID) [PMID 37506885]; TBL2 (BioGRID) [PMID 33957083, 33961781]; TCTN1 (IntAct/BioGRID) [PMID 26638075]; TCTN2 (IntAct/BioGRID) [PMID 26638075]; TCTN3 (IntAct/BioGRID) [PMID 26638075]; TECR (BioGRID) [PMID 33957083]; TEX264 (BioGRID) [PMID 33957083]; TGFBR2 (BioGRID) [PMID 28443643]; TGOLN2 (BioGRID) [PMID 35696571]; THEM6 (BioGRID) [PMID 33957083]; TIPARP (BioGRID) [PMID 35439318]; TMEM106B (BioGRID) [PMID 33545068].
SEC63 interacts with TMEM131 (BioGRID) [PMID 33957083]; TMEM131L (BioGRID) [PMID 33957083]; TMEM17 (IntAct/BioGRID) [PMID 26638075]; TMEM199 (BioGRID) [PMID 33957083]; TMEM214 (BioGRID) [PMID 33957083]; TMEM216 (IntAct/BioGRID) [PMID 26638075]; TMEM231 (BioGRID) [PMID 33957083]; TMPO (BioGRID) [PMID 33957083, 34079125]; TMT1A (BioGRID) [PMID 34079125]; TMX1 (BioGRID) [PMID 33957083]; TNRC6A (BioGRID) [PMID 28813667]; TOB1 (HPRD) [PMID 15632063]; TOMM20 (BioGRID) [PMID 33961781]; TOR1AIP1 (BioGRID) [PMID 33957083]; TOR1AIP2 (BioGRID) [PMID 33957083]; TP53 (BIND) [PMID 15660129, 15674334, 15856012, 15989967, 16009130]; TP63 (BIND) [PMID 15856012]; TP73 (BIND) [PMID 15856012, 15893728]; TPTE (BioGRID) [PMID 27432908, 28675297]; TRAM1 (BioGRID) [PMID 33957083]; TRDN (BioGRID) [PMID 33961781]; TRIM13 (BioGRID) [PMID 33957083]; TRIM25 (BioGRID) [PMID 29117863]; TRIM67 (BioGRID) [PMID 36215168]; TRPM7 (BioGRID) [PMID 33957083].
SEC63 interacts with TTC13 (BioGRID) [PMID 33957083]; TTC17 (BioGRID) [PMID 33957083]; UBE2J1 (BioGRID) [PMID 33957083]; UBXN4 (BioGRID) [PMID 33957083]; UFL1 (BioGRID) [PMID 32807901, 33957083]; UNC93B1 (IntAct/BioGRID) [PMID 30833792]; VAMP5 (BioGRID) [PMID 33961781]; VANGL1 (BioGRID) [PMID 33957083]; VANGL2 (BioGRID) [PMID 33957083]; VAPA (BioGRID) [PMID 33957083, 34079125, 35271311]; VAPB (BioGRID) [PMID 33957083, 35271311]; VEZT (BioGRID) [PMID 33957083]; VIRMA (BioGRID) [PMID 29507755]; VRK2 (BioGRID) [PMID 33957083]; WDR41 (BioGRID) [PMID 33957083]; WFS1 (BioGRID) [PMID 33957083]; YIPF3 (IntAct/BioGRID) [PMID 28514442, 33961781]; YKT6 (BioGRID) [PMID 33957083]; YME1L1 (BioGRID) [PMID 33957083]; ZBTB17 (BIND) [PMID 15856024, 16142238]; ZC3H7A (BioGRID) [PMID 29395067]; ZRANB1 (BioGRID) [PMID 35944360].